Organism: Macaca mulatta
Source: Gene Ontology annotations
Aspect: molecular function
Evidence codes: IBA biological aspect of ancestor; IEA electronic annotation

Genes annotated directly (1):
- CRAT: enables, IEA; IBA

GO term: carnitine O-acetyltransferase activity
Catalysis of the reaction: acetyl-CoA + carnitine = (R)-O-acetylcarnitine + CoA.
Identifier: GO:0004092
Parent terms: is a carnitine O-acyltransferase activity; is a O-acetyltransferase activity
